Organism: Homo sapiens
Source: Harmonizome dataset Kinase Library Tyrosine Kinome Atlas
Set type: kinase
Association: substrate-kinase associations from high-thorughput and low-thoroughput phosphoproteomics data
Measurement: protein expression by mass spectrometry

Genes (100):
EIF3I, PLPPR4, ITSN1, FLVCR1, GTF2F2, SNAP23, PHB2, PWP2, SRP14, RASGRP4, ESYT2, GOT2, WDR62, SIPA1L1, MPRIP, MALL, RUSC2, MOK, BAG4, MID2, SNRPA1, PPP2R5E, MAK, USP31, DBNDD1,
LAPTM4A, PPP1R18, RTN4, FKBP10, NDC80, KIF20A, C12orf75, SEC14L3, SEC14L2, RHOG, MACO1, EML4, DOCK2, STAT1, PPP1R14B, SCN1B, MAPK1, SERPINB9, PM20D2, TMEM119, MAPK8, MAPK10, MAPK9, CBARP, CHAF1B,
MKNK1, GATAD2B, EIF5A, LATS2, IKBKG, STX5, MAPK7, WEE1, NIT2, KLRF2, SYNPO2, ADD3, IRS4, SIN3A, NOX5, DDX39B, GRAMD4, SHROOM1, RALGPS2, IL17RA, TBL3, CUEDC2, MAPK11, DCTN4, TNRC6B,
RRN3, TPPP3, MAPK13, DDX39A, AAK1, ALS2, CRYZ, CIAPIN1, NKX3-1, CAMKK2, IRS1, MRPS12, KIF26A, PKMYT1, ANKRD39, LURAP1L, TENM3, TIGIT, SERPINB1, SHMT2, BAG3, HDAC6, MAPK15, ESYT1, AP3D1

Gene list: JAK1
Janus kinase 1. Janus kinase 1 (JAK1), is a member of a new class of protein-tyrosine kinases (PTK) characterized by the presence of a second phosphotransferase-related domain immediately N-terminal to the PTK domain. The second phosphotransferase domain bears all the hallmarks of a protein kinase, although its structure differs significantly from that of the PTK and threonine/serine kinase family members. JAK1 is a large, widely expressed membrane-associated phosphoprotein. JAK1 is involved in the interferon-alpha/beta and -gamma signal transduction pathways. The reciprocal interdependence between JAK1 and TYK2 activities in the interferon-alpha pathway, and between JAK1 and JAK2 in the interferon-gamma pathway, may reflect a requirement for these kinases in the correct assembly of interferon receptor complexes. These kinases couple cytokine ligand binding to tyrosine phosphorylation of various known signaling proteins and of a unique family of transcription factors termed the signal transducers and activators of transcription, or STATs. [provided by RefSeq, Jul 2008] (NCBI Entrez Gene Database, 3716)
